Organism: Homo sapiens
Source: ChEA3 tissue library, liver
Content: genes co-expressed with the factor in samples of this tissue

Co-expressed genes (300):
RP11-25L5.2, RPL23AP50, NDUFB4P9, UGT2A2, DNM1P38, RP11-395L14.17, AC073052.1, GYG1P2, DADB-127H9.10, XXBAC-BPGBPG34I8.2, CASQ2, MTND3P1, RP11-694I15.7, EXOC7P1, RP11-478H16.1, RP11-534I8.1, DAZ1, RPL7AP60, RP1-200G19.1, TMEM95, MROH8, AC002519.6, UCMA, RP11-295D4.7, GOLGA6L17P,
DAMA-236L13.20, CEP63, RP13-13A3.1, GCNT1P1, PIWIL2, PRAC1, RP11-2H8.3, RP11-478C6.5, RP11-490D19.8, NPIPB8, OR11M1P, PKD2L2, CFAP141, AC105052.1, TAS2R14, AF196972.3, RP1-102E24.6, SPDYE8, AC145212.2, RP11-316J7.4, ZNF287, POM121B, SCB-64M4.1, ETV7, HAUS1P1,
TRAV41, RP1-20N2.7, GAPDHP45, SCOCP1, RP5-1049N15.2, SFT2D3, AF165138.7, DET1, SPDYE9, NPM1P2, FSD1L, IFTAP, USP6, RBISP1, EOGT, CTXN3, RBPJL, CTD-3148I10.9, RP11-270B14.1, FRG1CP, NUFIP1, AADACL4, PCDHGB2, RP11-432F4.2, EEF1AKMT3,
TSSK3, ST6GAL2, RP11-316K19.3, RRN3P3, HDC, RP11-588F10.1, ZNF675, RP11-212D19.4, ASCL4, LIPT1, CTD-2616J11.11, PDC, ZNF37CP, NACAP5, TVP23C, HNRNPA3P9, CDC42P4, AC017035.2, LLNLR-285B5.1, MED28P1, METAP1D, RP3-511B24.5, RP1-7G5.5, CMSS1, VN1R20P,
FUNDC2P4, LRIG2, GTF2IP12, SMYD4, ZNF670-ZNF695, RP11-416A17.1, KYAT1, CCT5P2, HSFY3P, ZNF497, RUMY3, MAGIX, RP11-334A14.2, USB1, LIAS, CAV3, AC066692.3, MTND5P21, LDHAL6EP, BSN, WARS2, EEF1B2P7, CXXC4, SERBP1P5, RP11-732A19.1,
SETDB1, RP11-158C21.3, SPACA4, SPDYE11, RP11-15H7.2, EIF5AL1, RP11-98J23.1, PTCHD3P2, KRABD4, ME3, CABP2, CRYZP1, C10orf71, RP11-322D14.1, ANOS1, CYCSP28, FOSL1P1, RP11-5P18.1, MIX23P3, ZNF844, MFRP, AGAP5, ARMS2, RP11-1109M24.14, LYPD6,
RP5-966M1.5, MAPRE1P1, DENND2A, RP11-883G10.1, RP11-349G13.3, ADIPOR1P2, CFAP61, RP11-176H8.3, FHL5, RPS12P10, CLIC2, ABHD13, MARCHF1, THAP12P9, ADTRP, AL049758.2, SERBP1P6, FASTKD1, ZBTB24, NPIPA3, RP11-446E24.4, LRIT2, RPL23AP75, EFCAB12, MTND4P32,
RP11-498D10.8, ZNF177, RP11-163E9.1, NCKAP5, ZNF300, RP11-120J4.1, RP11-255E6.5, CTA-292E10.7, NSFP1, PCDHA4, RP11-56B16.2, ABCA10, KLHL20, HNRNPA1P61, PALD1, VGLL2, ZNF674, TRAV9-2, TRIM68, RP11-571M6.15, RP11-707G14.8, CTAGE15, PIGCP2, PRELID3BP4, CYP4F22,
RP11-104G3.7, PRELID1P3, SNRPGP16, RPS15AP24, RP11-872D17.8, SEC61A2, RP11-411B10.4, BLOC1S4, RP11-530N7.2, VIPAS39, TTC5, SLC5A1, RP11-728K20.1, SLURP1, GLULP5, RPS23P10, ATP5MC2P3, PNKP, MRPL57P3, ARPC3P1, KRT17P7, SOX10, MRM3, OR10A2, PCDHA1,
TRAV35, HMGB1P14, DMRT1, SRSF9P1, RPL7AP34, C2CD5, AADACL3, AC009961.2, VCF2, LIPT1P1, ADGRD2, AC004022.7, FOXP2, ASB7, ENPP6, SYNE4, RCVRN, LL0XNC01-116E7.1, HTR4, OTOP2, ZNF840P, SYS1-DBNDD2, EIF1AD, NPIPA2, NPRL2,
RP11-616K6.1, RP11-159D12.5, RP11-325K19.2, SLC7A9, SDCBPP1, NPAP1P3, RP11-203F10.6, BANP, RPS26P6, AC016894.1, MTCO2P11, CCZ1B, RP11-369K16.1, TRAV17, UBE2V1P1, MTND4LP14, AC138969.4, CCDC47, RP11-641C17.2, RP11-629O1.3, GRAMD1C, TMEM68, CH17-5A7.1, RP11-174O3.1, SERTM2,
RP11-62H7.2, AF186192.5, UNGP1, PREX2, RP11-1280N14.3, UPF3A, C1GALT1P2, RP11-144H23.2, YTHDF1P1, MRRF, ABRAXAS1, GAPDHP48, RP11-468E2.4, SYN1, CTD-3236F5.1, CTD-2568A17.1, DNAJC11, AC011290.5, CRIP1P4, CTTNBP2, RP11-59H1.1, PIGP, SMYD1, RP1-102E24.1, NAA16

Transcription factor: HELT (helt bHLH transcription factor)
